Phenotype: decreased RNA level during G0
Species: Schizosaccharomyces pombe
Database: PomBase single-locus phenotype annotations
Description: A cell phenotype in which the amount of RNA measured in a cell is lower than normal when the cell is in G0 phase. Total RNA or a specific RNA may be affected.
Identifier: FYPO:0002944
Synonyms: decreased RNA level during cell quiescence; decreased RNA level during quiescence; decreased transcript level during G0; reduced RNA level during G0
Parent terms: is a decreased RNA level; is a decreased level of substance in cell during G0

Genes whose perturbation gives this phenotype (1):
- klf1 (DNA-binding transcription factor, zf-fungal binuclear cluster type Klf1): klf1delta (deletion, transcript expression level) PMID:24167631
